Gene set: HNF4G (part 1 of 2)
Species: Homo sapiens
Database: Harmonizome dataset ENCODE Transcription Factor Targets
Description: hepatocyte nuclear factor 4, gamma.  (NCBI Entrez Gene Database, 3174)
Link: http://www.ncbi.nlm.nih.gov/gene/3174
Set type: transcription factor
Association: target gene-transcription factor associations by binding of transcription factor near transcription start site of gene
Measurement: transcription factor DNA-binding by ChIP-seq

Genes (4120):
A1BG, A1BG-AS1, A1CF, A2M, AAA1, AAGAB, AAR2, AARS2, AASS, ABAT, ABCA1, ABCA5, ABCA6, ABCB10, ABCB4, ABCB6, ABCC1, ABCC10, ABCC11, ABCC2, ABCC3, ABCC6P1, ABCC6P2, ABCD3, ABCD4,
ABCG5, ABCG8, ABHD12, ABHD14A, ABHD14A-ACY1, ABHD14B, ABI2, ABLIM1, ABTB2, ACAA1, ACAD11, ACAD9, ACADM, ACADVL, ACAP1, ACAP3, ACAT2, ACBD3, ACD, ACIN1, ACO1, ACO2, ACOT1, ACOT13, ACOT2,
ACOT7, ACOT8, ACOX1, ACOX2, ACP2, ACP4, ACSF3, ACSL3, ACSL5, ACSS1, ACSS2, ACSS3, ACTB, ACTG1, ACTMAP, ACTN4, ACTR3, ACTR3C, ACTR6, ACTRT3, ACVR2A, ACVR2B, ACY1, ACY3, ADAM17,
ADAM8, ADAMTS6, ADAMTSL4, ADAMTSL5, ADAR, ADAT2, ADCY10, ADD1, ADD3, ADGRA1, ADGRD1, ADGRF3, ADGRG6, ADGRL1, ADH4, ADH6, ADIPOR2, ADISSP, ADM, ADNP, ADORA2A-AS1, ADORA2B, ADSS1, AEBP2, AFDN,
AFDN-DT, AFF1, AFF4, AFG2A, AFMID, AGAP3, AGFG2, AGMAT, AGMO, AGPAT1, AGPAT3, AGPAT5, AGPS, AGRN, AGT, AGTRAP, AGXT, AGXT2, AHCY, AHDC1, AHI1, AHI1-DT, AHNAK, AHSG, AIFM2,
AIFM3, AIG1, AIMP2, AIP, AJUBA, AK3, AK8, AKAP1, AKAP19, AKAP7, AKIRIN1, AKR1B10, AKR1B15, AKR1C3, AKR1C4, AKT1, AKT2, AKTIP, ALCAM, ALDH1L1, ALDH2, ALDH3A1, ALDH3A2, ALDH3B1, ALDH4A1,
ALDH5A1, ALDH6A1, ALDH7A1, ALDH8A1, ALDOA, ALG11, ALG14, ALG3, ALKBH7, ALLC, ALOXE3, AMACR, AMBP, AMDHD1, AMN, AMOTL2, AMPD2, AMT, ANAPC2, ANG, ANGEL1, ANGPTL1, ANGPTL8, ANKHD1, ANKHD1-EIF4EBP3,
ANKMY2, ANKRD1, ANKRD24, ANKRD28, ANKRD37, ANKRD40, ANKRD40CL, ANKRD65, ANKS1A, ANKS4B, ANO6, ANO8, ANPEP, ANTKMT, ANTXR2, ANXA11, ANXA6, ANXA9, AOC4P, AOX1, AP1AR, AP1B1, AP1B1P1, AP1S3, AP2A1,
AP3B1, AP4B1, AP4E1, AP4M1, AP4S1, AP5Z1, APBB2, APLP2, APOA1, APOA2, APOA4, APOA5, APOB, APOC1, APOC1P1, APOC2, APOC3, APOE, APOF, APOH, APOL1, APOL6, APOLD1, APOM, AQP11,
AQP3, ARF4, ARF6, ARFGEF2, ARFIP1, ARFRP1, ARG1, ARGFXP2, ARGLU1, ARHGAP1, ARHGAP12, ARHGAP17, ARHGAP21, ARHGAP27, ARHGAP45, ARHGAP5, ARHGAP5-AS1, ARHGEF1, ARHGEF10L, ARHGEF11, ARHGEF12, ARHGEF16, ARHGEF17, ARHGEF3, ARID1A,
ARID3A, ARL15, ARL4A, ARL5A, ARL5B, ARL6IP1, ARL6IP6, ARL8A, ARMC1, ARMC5, ARMH1, ARMH3, ARPC1A, ARPC1B, ARPC5, ARRDC3, ARRDC5, ARSB, ARSD, ARSF, ART5, AS3MT, ASAH1, ASAH2, ASB7,
ASB9P1, ASCC2, ASF1A, ASF1B, ASGR1, ASGR2, ASH2L, ASL, ASPDH, ASTE1, ASXL1, ATAD3A, ATE1, ATF4, ATF6, ATG101, ATG16L1, ATG2A, ATIC, ATL1, ATL2, ATMIN, ATP11A, ATP1A1, ATP1B1,
ATP2B2, ATP4A, ATP5F1D, ATP5F1E, ATP5IF1, ATP5MC1, ATP5ME, ATP5MF, ATP5MF-PTCD1, ATP5MGL, ATP5PD, ATP6V0D1, ATP6V0E2, ATP6V1A, ATP6V1G2, ATP7B, ATR, ATXN1, ATXN1L, ATXN2, ATXN2L, ATXN7L1, ATXN7L2, AUP1, AURKA,
AURKAIP1, AURKB, AVIL, AVL9, AVPI1, AVPR1B, AXIN1, AXIN2, AZIN1, B3GALT1, B3GNT2, B4GALNT3, B4GALT1, B4GALT2, B4GALT4, B4GALT5, B4GALT7, BAAT, BABAM2, BAG2, BAHD1, BAIAP2, BAIAP2L2, BANF1, BANP,
BAP1, BARD1, BATF2, BAX, BAZ1B, BAZ2A, BAZ2B, BBC3, BBS1, BCAM, BCAP29, BCKDHA, BCL2A1, BCL2L1, BCL2L11, BCL2L12, BCL2L2, BCL2L2-PABPN1, BCL3, BCL6, BCL6B, BCL9L, BCOR, BDH1, BEND6,
BFAR, BHLHA15, BHLHE40, BIRC2, BIRC5, BIRC6, BKGD, BLCAP, BLOC1S5, BLOC1S5-TXNDC5, BLTP3B, BMF, BMP2K, BMPR1A, BMS1, BMS1P4, BNIP1, BNIP5, BOD1L1, BOK, BOK-AS1, BORCS7, BORCS7-ASMT, BPHL, BPIFB2,
BRCA1, BRD9, BRI3, BRICD5, BRIP1, BRME1, BRPF3, BRSK2, BRWD1, BRWD1-AS1, BSDC1, BSG, BTBD19, BTF3L4, BTN3A2, BUD13, BYSL, BZW1, BZW2, C10orf62, C10orf95, C11orf24, C11orf52, C11orf68, C11orf91,
C12orf57, C14orf119, C16orf86, C17orf100, C18ORF21, C18orf63, C19orf12, C19orf25, C19orf33, C19orf48P, C19orf73, C1D, C1GALT1, C1orf115, C1orf174, C1orf210, C1orf216, C1orf220, C1orf53, C1RL, C1RL-AS1, C1S, C2CD2L, C2CD4A, C2orf68,
C2orf72, C2orf76, C3, C4BPB, C4orf46, C5orf15, C6orf120, C8A, C8B, C8G, C8orf33, C8orf44, C8orf44-SGK3, C8orf82, CA5A, CAAP1, CAB39, CABLES2, CACFD1, CACNA1G, CAHM, CALM1, CALM2, CALML4, CALR,
CAMK1, CAMK2N1, CAMKK2, CAMSAP3, CAND1, CAPG, CAPRIN1, CAPS, CAPS2, CAPZA1, CAPZB, CARD10, CARF, CARHSP1, CARINH, CASKIN2, CASP8, CASP9, CASS4, CASTOR3P, CASZ1, CAT, CATIP, CAVIN1, CBLB,
CBLC, CBLN3, CBR1, CBX3, CBX8, CBY3, CC2D1A, CCAR2, CCDC107, CCDC12, CCDC126, CCDC142, CCDC146, CCDC148, CCDC159, CCDC163, CCDC170, CCDC180, CCDC34, CCDC38, CCDC40, CCDC42, CCDC43, CCDC50, CCDC57,
CCDC68, CCDC71, CCDC77, CCDC85B, CCDC87, CCDC88A, CCDC9, CCDC90B, CCDC92, CCDC93, CCL15, CCL16, CCL20, CCL27, CCN2, CCND1, CCNL1, CCNL2, CCNP, CCNT1, CCNT2, CCR1, CCS, CCT7, CD14,
CD248, CD2AP, CD2BP2, CD302, CD320, CD46, CD68, CD99P1, CDC14A, CDC25A, CDC26, CDC27, CDC34, CDC37L1, CDC40, CDC42BPA, CDC42EP2, CDC42EP4, CDC6, CDCA2, CDHR5, CDIP1, CDIPT, CDK10, CDK11A,
CDK11B, CDK18, CDK19, CDK2AP1, CDK5R2, CDK5RAP1, CDKN1A, CDKN1B, CDKN2AIP, CDKN2D, CDT1, CEACAM18, CEBPA, CEBPB, CELSR3, CENPF, CENPS, CENPS-CORT, CENPT, CENPU, CEP135, CEP170B, CEP250, CEP41, CEP43,
CEP57L1, CEP68, CEP85, CEP95, CERS4, CES1, CES2, CFAP44, CFAP61, CFAP68, CFAP69, CFAP97, CFAP97D1, CFDP1, CFI, CFLAR, CGN, CGNL1, CHCHD10, CHCHD5, CHCHD7, CHD8, CHD9, CHDH, CHKA,
CHKB, CHKB-CPT1B, CHMP1B, CHMP4B, CHMP6, CHPF, CHPT1, CHRAC1, CHRD, CHRNA2, CHRNA4, CHST13, CIAO1, CIAO2B, CIAO3, CIB1, CIDEC, CIDECP1, CILK1, CIP2A, CIRBP, CIRBP-AS1, CIROZ, CIRSR, CISD1,
CISD3, CITED1, CITED2, CKAP5, CKS1B, CLASP1, CLCN2, CLCN7, CLDN15, CLDN19, CLDN2, CLDN22, CLDN23, CLDN24, CLDN4, CLDN7, CLHC1, CLIC3, CLIC4, CLK2, CLN3, CLN8, CLNS1A, CLOCK, CLPB,
CLPTM1L, CLPX, CLSPN, CLSTN3, CLTB, CLTC, CLTCL1, CLU, CLUH, CLUHP3, CLYBL, CMC1, CMIP, CMPK1, CMTM3, CMTM6, CMTM7, CMTM8, CMTR1, CMTR2, CNEP1R1, CNIH2, CNKSR3, CNN3, CNNM3,
CNOT1, CNOT10, CNOT11, CNOT2, CNOT4, CNOT6, CNOT8, CNOT9, CNP, CNPPD1, CNPY3, COA4, COASY, COBL, COBLL1, COCH, COG1, COG4, COG7, COIL, COL13A1, COL18A1-AS1, COL27A1, COL6A2, COL9A2,
COMMD3, COMMD3-BMI1, COMT, COMTD1, COPA, COPB1, COPG1, COPS4, COPS7B, COQ10A, COQ10B, COQ2, COQ3, COQ5, COQ6, COQ7, COQ8B, CORO2A, COX14, COX17, COX19, COX20, COX5A, CP, CPN1,
CPN2, CPNE8, CPPED1, CPQ, CPSF1, CPSF4, CPSF4L, CPT2, CRADD, CRAT, CRBN, CREB1, CREB3L2, CREB3L3, CREBBP, CREBL2, CREBRF, CREM, CRK, CRKL, CRLF1, CRLF3, CRLS1, CRPPA, CRYBB2P1,
CRYBG1, CRYGC, CS, CSF2, CSKMT, CSNK1A1, CSNK1G3, CSRNP1, CST3, CST5, CSTF1, CTBP1, CTBP1-DT, CTCF, CTDSP1, CTDSP2, CTIF, CTNNB1, CTNND1, CTNS, CTSA, CTSB, CTSO, CUEDC2, CUL1,
CUL2, CUL4A, CUX1, CWC25, CWF19L1, CX3CL1, CXADR, CXCL17, CXCL2, CXCR3, CXCR5, CXXC5, CYB5A, CYB5B, CYB5R3, CYBA, CYCS, CYLD, CYP17A1, CYP1A1, CYP20A1, CYP27A1, CYP3A43, CYP46A1, CYP4F11,
CYP4F12, CYP4F2, CYP4F3, CYP7A1, CYP8B1, CYREN, CZIB, D2HGDH, DAGLA, DAGLB, DALRD3, DAO, DARS1, DBI, DBNDD1, DCAF11, DCAF12, DCAF17, DCAF6, DCAF8, DCAKD, DCBLD1, DCDC1, DCLRE1B, DCLRE1C,
DCPH1, DCTN5, DCTN6, DCTPP1, DCUN1D2, DCUN1D3, DCXR, DDA1, DDAH2, DDB1, DDC, DDI2, DDIT4, DDX11L2, DDX19B, DDX28, DDX39B, DDX5, DDX54, DDX55, DDX56, DEAF1, DECR1, DECR2, DEK,
DENND1A, DENND1C, DENND5B, DEPDC7, DEPP1, DGAT1, DGCR8, DGKG, DGLUCY, DHCR24, DHFR, DHPS, DHRS1, DHRS2, DHRS3, DHRS7B, DHX33, DHX35, DHX57, DHX8, DIAPH1, DIDO1, DIMT1, DIP2B, DIP2C-AS1,
DISC1, DIXDC1, DKK1, DLAT, DLEU2, DLG1, DLG4, DLST, DLX2, DMAP1, DMXL1, DNAJA2, DNAJA3, DNAJB12, DNAJB3P, DNAJC11, DNAJC14, DNAJC15, DNAJC16, DNAJC19, DNAJC22, DNAJC9, DNAJC9-AS1, DNMBP-AS1, DNMT3A,
DNMT3B, DNPEP, DNPH1, DNTTIP1, DOC2GP, DOK4, DOK7, DOLK, DONSON, DOP1A, DORIP1, DOT1L, DPP4, DPP8, DPP9, DPY19L4, DQX1, DRAP1, DRC4, DRG1, DRG2, DSC2, DSN1, DSP, DTX4,
DTYMK, DUS1L, DUS2, DUSP1, DUSP15, DUSP16, DUSP3, DUSP6, DUSP8, DVL1, DVL3, DXO, DYNLT4, DYRK1A, DZIP3, E2F1, E2F4, E2F5, E2F6, EARS2, EBP, ECE1, ECE2, ECHDC2, ECHS1,
ECI1, ECI2, ECPAS, EDEM1, EDEM2, EEF1A1, EEF1B2, EEF2, EEFSEC, EEIG2, EEPD1, EFCAB11, EFCAB14, EFNA1, EFNA2, EGFLAM, EGLN1, EGOT, EHBP1, EHBP1L1, EHHADH, EIF1, EIF1AD, EIF1B, EIF2B4,
EIF2D, EIF2S3, EIF3A, EIF3D, EIF4A2, EIF4E2, EIF4EBP2, EIF4EBP3, EIF4G1, EIF4G3, EIF5, EIF6, ELAVL3, ELF3, ELK4, ELL, ELL2, ELMO2, ELMOD3, ELOVL2, ELOVL6, ELP2, ELP6, EMC9, EME2,
EMG1, EML6, EMSY, EMX1, ENC1, ENHO, ENKD1, ENKUR, ENO2, ENO3, ENOPH1, ENOSF1, ENPP3, ENPP7, ENTPD2, ENTPD8, ENY2, EP300, EP400P1, EPB41L2, EPB41L4B, EPB41L5, EPC1, EPG5, EPHA2,
EPHB4, EPHX2, EPM2A, EPO, EPOP, EPS15, EPS8, EPS8L2, EPS8L3, ERBB2, ERBB3, ERCC4, ERCC5, ERCC6L, ERF, ERGIC1, ERI2, ERLIN1, ERLIN2, ERRFI1, ESCO1, ESRP2, ESRRA, ETAA1, ETFA,
ETFB, ETFDH, ETHE1, ETNPPL, ETV4, ETV5, EVA1A, EWSR1, EXD3, EXOC1, EXOC3L1, EXOC3L4, EXOSC5, EXOSC6, EXOSC9, EXTL3, EZH1, EZH2, EZR, F10, F11, F12, F13B, F2, F5,
F7, FAABTP, FAAH, FAAP20, FABP1, FABP5P3, FADS2, FAF2, FAH, FAHD1, FAHD2A, FAM114A2, FAM151A, FAM161B, FAM168B, FAM169A, FAM177A1, FAM180B, FAM184A, FAM20B, FAM20C, FAM216A, FAM222A, FAM3C, FAM43B,
FAM47E-STBD1, FAM86C1P, FAM8A1, FANCC, FANCD2, FANCF, FANCL, FARS2, FASN, FASTKD1, FASTKD3, FAT4, FBF1, FBLL1, FBLN1, FBXL12, FBXL15, FBXL20, FBXO11, FBXO17, FBXO2, FBXO24, FBXO27, FBXO31, FBXO32,
FBXO33, FBXO36, FBXO44, FBXO45, FBXW5, FCGRT, FCHO2, FCHSD2, FDX1, FDXACB1, FEM1A, FEM1B, FEM1C, FERMT2, FES, FETUB, FGA, FGF19, FGF21, FGFR1, FGFR4, FGG, FGL1, FHOD1, FIGN,
FITM2, FIZ1, FKBP10, FKBP14, FKBP15, FKBP7, FKBPL, FLII, FLJ21408, FLJ36777, FLJ37201, FLJ42351, FMC1, FMNL2, FN1, FNDC3B, FNDC4, FNIP1, FNIP2, FNTA, FOSB, FOSL2, FOXA1, FOXA2, FOXA3,
FOXD2, FOXJ1, FOXJ3, FOXK2, FOXN2, FOXN3, FOXN4, FOXO1, FOXO3, FOXP1, FOXQ1, FOXRED2, FRA10AC1, FRAT2, FRK, FRMD3, FRS3, FSD1L, FSTL3, FTCD, FTCDNL1, FTH1, FTL, FTO, FUBP3,
FUCA2, FUOM, FUT2, FUT5, FUT6, FXN, FYB2, FZD5, G2E3, G6PC1, G6PC3, GAB1, GAB2, GABPB1, GABPB1-IT1, GADD45A, GAL3ST1, GAL3ST2, GALC, GALE, GALK1, GALM, GALNT16, GALNT2, GALNT4,
GALT, GAMT, GAN, GANAB, GANC, GAPDH, GAS2L1, GAS5, GASK1B, GATA4, GBA2, GBF1, GCAT, GCC2, GCDH, GCHFR, GCKR, GCLC, GCN1, GDF10, GDF15, GDF7, GDI2, GDPD3, GDPD5,
GDPGP1, GEMIN6, GEN1, GFAP, GFER, GFI1B, GFM1, GGA1, GGCX, GGNBP2, GGT6, GID8, GIN1, GINS1, GIPC1, GIPC2, GLB1, GLB1L2, GLG1, GLI1, GLT8D1, GLTPD2, GLUD1, GLUL, GM2A,
GMDS, GMEB2, GMNN, GMPPA, GNA11, GNAL, GNAO1-AS1, GNB1L, GNG4, GNG5, GNPDA1, GNS, GOLGA1, GOLGA2, GOLGA3, GOLGA4, GOLGA8B, GOLGB1, GOLPH3, GOLT1A, GORASP2, GP1BB, GPALPP1, GPATCH8, GPC3,
GPCPD1, GPD1, GPHA2, GPN3, GPR107, GPR108, GPR119, GPR160, GPR180, GPR35, GPRC5C, GPT, GPT2, GPX4, GPX7, GRB2, GRB7, GREB1, GRHL1, GRINA, GRK2, GRK3, GRTP1, GRWD1, GSAP,
GSDMB, GSDMD, GSDME, GSE1, GSK3A, GSK3B, GSPT1, GSR, GSS, GSTA4, GSTK1, GSTM4, GSTO1, GSTP1, GSTT1, GTF2A1, GTF2H1, GTF2I, GTF2IRD1, GTF3C2, GTPBP1, GTPBP10, GTPBP3, GTPBP4, GTSF1L,
GXYLT1, GXYLT2, GYG2, GZMH, H1-0, H1-10, H1-10-AS1, H1-2, H1-4, H2AC13, H2AC17, H2AC20, H2AC4, H2AC6, H2AC7, H2BC10, H2BC13, H2BC17, H2BC21, H2BC3, H2BC4, H2BC5, H2BC7, H3-3B, H3-4,
H3C2, H3C3, H3C4, H3C8, H4C16, H4C2, H4C3, H4C5, H4C8, H6PD, HAAO, HACD1, HACD3, HADHA, HADHB, HAGH, HAL, HAPSTR1, HAUS4, HAX1, HBP1, HBS1L, HCG18, HCG25, HDAC1,
HDAC6, HDAC7, HDDC2, HDGF, HDHD3, HDLBP, HEATR5A, HEBP2, HECTD1, HECTD2, HECTD3, HELZ, HEPACAM, HERPUD1, HERPUD2, HES1, HES6, HEXA, HEXA-AS1, HEXD, HEXIM1, HEXIM2, HEY2, HGD, HIBADH,
HIGD2A, HIKESHI, HINT1, HINT2, HINT3, HIPK1, HIPK2, HIRA, HIVEP1, HJV, HLF, HMBOX1, HMCES, HMG20B, HMGA2, HMGCL, HMGCS1, HMOX1, HNF1A, HNF1A-AS1, HNF1B, HNF4A, HNMT, HNRNPA2B1, HNRNPA3,
HNRNPAB, HNRNPD, HNRNPDL, HNRNPF, HNRNPH1, HNRNPH3, HNRNPK, HNRNPR, HNRNPU, HOXA4, HOXA5, HOXB2, HOXD1, HOXD11, HP, HP1BP3, HPCAL1, HPD, HPF1, HPN, HPR, HPS4, HPS5, HPX, HRCT1,
HS2ST1, HSD11B2, HSD17B11, HSD17B4, HSDL2, HSF4, HSP90AB1, HSP90B1, HSPA2, HSPA5, HSPA8, HSPBAP1, HSPD1, HSPE1, HSPE1-MOB4, HSPG2, HTRA2, HTT, HTT-AS, HUS1, HYAL2, HYAL3, IARS2, IBTK, ICAM1,
ID1, ID2, ID3, IDH1, IDNK, IER3, IER5L, IFFO1, IFFO2, IFITM1, IFNGR1, IFT140, IFT38, IFT46, IGDCC3, IGF2BP1, IGF2BP2, IGF2BP2-AS1, IGF2BP3, IGF2R, IGSF1, IGSF23, IHH, IKBKG, IL11RA,
IL13RA1, IL13RA2, IL17B, IL17F, IL17RB, IL17RE, IL1R1, IL20RB, IL22RA1, IL27, IL2RB, IL32, IL40, IL4R, IL7, ILDR2, IMMT, IMPA2, INAVA, INCA1, INF2, ING1, ING5, INHA, INHBC,
INHBE, INO80, INO80C, INO80D, INPP5A, INPP5B, INPP5D, INSIG2, INSR, INTS1, INTS14, INTS3, INTS4, INTS5, INTS6, INTS9, IPMK, IPO13, IPO4, IQCH, IQCN, IQGAP2, IRF2, IRF2BP1, IRF2BP2,
IRF2BPL, IRF3, IRF5, IRS1, ISCA1, ISG20L2, ISL2, ISM1, ISOC1, ISOC2, IST1, ISX, ITGA1, ITGA6, ITGAE, ITGB1, ITGB1BP2, ITGB3, ITIH1, ITIH2, ITPKA, ITPKC, ITPR1, ITPRIPL2, IWS1,
IYD, IZUMO4, JADE1, JAG1, JMY, JPT1, JUNB, JUND, JUP, KANK4, KANSL3, KAT6A, KATNAL1, KATNB1, KATNBL1, KAZALD1, KBTBD4, KBTBD8, KCNAB2, KCNB1, KCNE5, KCNJ11, KCNK13, KCNQ1OT1, KCTD11,
KCTD2, KCTD20, KCTD21, KCTD9, KDELR2, KDM1A, KDM3A, KDM5A, KDSR, KEAP1, KHK, KHNYN, KIAA0232, KIAA2013, KIF13A, KIF13B, KIF16B, KIF1C, KIF20B, KIF21A, KIF27, KIF9, KISS1R, KLB, KLC4,
KLF1, KLF10, KLF15, KLF16, KLF6, KLF9, KLHDC10, KLHDC2, KLHDC7A, KLHL10, KLHL18, KLHL20, KLHL21, KLHL23, KLHL25, KLHL27, KLHL28, KLHL5, KLLN, KMT2A, KMT2C, KMT2D, KMT5A, KMT5B, KNG1,
KNL1, KPNA2, KPNA3, KPNA7, KPNB1, KRT18, KRT19, KRT34, KRT38, KRTAP10-12, KRTAP10-4, KRTAP10-6, KRTAP3-1, KRTAP5-7, KYAT1, KYAT3, KYNU, LACTB2, LAD1, LAMA5, LAMB2, LAMP1, LAMTOR2, LAMTOR5, LAPTM4A,
LAPTM4B, LARGE1, LARP1B, LARP4, LARP7, LASP1, LAT, LATS2, LBX2, LCAT, LCK, LDHA, LDLR, LDLRAD1, LEAP2, LEFTY1, LENG9, LGALS1, LGALS2, LGALS8-AS1, LGR5, LHFPL2, LIME1, LIMK2, LIN28B,
LIN37, LIN52, LIN54, LINC00112, LINC00184, LINC00239, LINC00242, LINC00273, LINC00304, LINC00313, LINC00339, LINC00475, LINC00479, LINC00482, LINC00526, LINC00574, LINC00862, LINC01121, LINC01465, LINC01547, LINC01549, LINC02875, LINS1, LIPC, LMAN2L,
LMBR1, LMF2, LMNB1, LMTK1, LNP1, LNPEP, LOC100128398, LOC100129046, LOC100129518, LOC100130417, LOC100130691, LOC100131347, LOC100131496, LOC100131655, LOC100131691, LOC100133315, LOC100190940, LOC100272217, LOC100286922, LOC100287792, LOC100288846, LOC100289230, LOC100289361, LOC100289511, LOC100379224,
LOC100499194, LOC100499484, LOC100499489, LOC100505478, LOC100505795, LOC100506023, LOC100506071, LOC100506746, LOC100506844, LOC100507250, LOC100507373, LOC100507537, LOC100507557, LOC100507564, LOC100630918, LOC100652770, LOC113230, LOC143666, LOC145783, LOC145837, LOC148413, LOC148709, LOC200772, LOC284294, LOC284837,
LOC284950, LOC285074, LOC286059, LOC286359, LOC339874, LOC344967, LOC400548, LOC440600, LOC643770, LOC648987, LOC652276, LOC727710, LOC728175, LOC728730, LOC728743, LOC729970, LOC730101, LOC81691, LOC93622, LONP2, LONRF1, LONRF3, LOXHD1, LOXL4, LPIN1,
LPIN3, LPXN, LRATD2, LRCH4, LRFN4, LRG1, LRIF1, LRIG1, LRIG2, LRIG3, LRP1, LRP10, LRP1B, LRP2, LRP3, LRP4, LRP6, LRRC1, LRRC27, LRRC40, LRRC47, LRRC61, LRRC75B, LRRC8A, LRRC8D,
LRRC8E, LRRFIP2, LRSAM1, LSM14A, LSM14B, LSM3, LSM4, LSM5, LSM7, LSR, LTBP3, LTBR, LTV1, LUC7L2, LURAP1L, LY75, LY75-CD302, LYL1, LYN, LYRM1, LYRM4, LYSET, LYSMD1, LYZ, LZIC,
LZTS3, MAB21L3, MAB21L4, MACF1, MACROH2A1, MAD1L1, MAF, MAF1, MAFA, MAFG, MAFG-AS1, MAFK, MAGI1, MAGI2, MAGI2-AS3, MAGOH, MAIP1, MAL2, MALAT1, MAML3, MAMSTR, MAN1A1, MAN1A2, MAN2C1, MANBAL,
MANEA, MANSC1, MAOB, MAP1LC3B, MAP2K1, MAP3K1, MAP3K11, MAP3K7, MAP3K8, MAP4K2, MAP4K3, MAP4K5, MAP7D2, MAPK13, MAPK1IP1L, MAPK6, MAPKBP1, MARCHF3, MARCHF8, MARCHF9, MARF1, MARK2, MASP1, MASP2, MAT1A,
MAT2A, MAZ, MBD5, MBL2, MBLAC1, MBOAT7, MBTPS2, MCEE, MCL1, MCM2, MCM4, MCM7, MCOLN1, MCRIP1, MCRIP2, MCUR1, MDK, MDM2, MED12, MED18, MED20, MED22, MED23, MED31, MEF2B,
MEMO1, MEP1A, MEPCE, MERTK, MESD, MET, METAP1D, METTL15, METTL21A, METTL25B, METTL8, METTL9, MEX3A, MEX3B, MFAP3, MFAP3L, MFN2, MFSD11, MFSD12, MGAT1, MGAT2, MGAT4A, MGAT4B, MGME1, MGMT,
MGST2, MIA2, MICAL1, MICALL2, MICOS10, MICOS10-NBL1, MIDEAS, MIDN, MIEF1, MIEF2, MIEN1, MIER3, MIF, MIGA1, MIGA2, MIIP, MINDY1, MINPP1, MIR1-1, MIR101-2, MIR1180, MIR1227, MIR1244-2, MIR1244-3, MIR1250,
MIR1272, MIR130A, MIR135B, MIR146B, MIR148A, MIR153-1, MIR1538, MIR181A2HG, MIR181B2, MIR191, MIR1915, MIR1915HG, MIR192, MIR194-2, MIR1976, MIR219A2, MIR219B, MIR22, MIR22HG, MIR2392, MIR26B, MIR30A, MIR30B, MIR30C1, MIR3124,
MIR3128, MIR3131, MIR3142, MIR3148, MIR3175, MIR3176, MIR3188, MIR3189, MIR3190, MIR3191, MIR3193, MIR320A, MIR345, MIR3615, MIR3616, MIR3622A, MIR3622B, MIR3648-1, MIR3652, MIR3678, MIR3687-1, MIR3925, MIR3928, MIR3939, MIR3944
